NHLRC3 (Homo sapiens): relations recorded in curated interaction databases

NHLRC3 interacts with AGRP (IntAct/BioGRID) [PMID 28514442, 33961781]; BTNL8 (BioGRID) [PMID 26186194]; CANX (BioGRID) [PMID 35271311]; CD276 (BioGRID) [PMID 33961781]; CLPSL1 (BioGRID) [PMID 26186194]; CPD (BioGRID) [PMID 33961781]; DDOST (BioGRID) [PMID 35271311]; DEFB121 (IntAct/BioGRID) [PMID 28514442]; DNAJB9 (BioGRID) [PMID 33961781]; EFNB3 (BioGRID) [PMID 33961781]; EIF2AK3 (BioGRID) [PMID 33961781]; EPHA4 (BioGRID) [PMID 33961781]; EXT1 (BioGRID) [PMID 33961781]; FLVCR1 (BioGRID) [PMID 33961781]; HS6ST1 (BioGRID) [PMID 33961781]; HSD11B1 (BioGRID) [PMID 26186194]; HTR3C (BioGRID) [PMID 26186194]; ICAM4 (BioGRID) [PMID 33961781]; KIRREL1 (BioGRID) [PMID 33961781]; LMF2 (BioGRID) [PMID 33961781]; MPZL1 (BioGRID) [PMID 33961781]; MR1 (BioGRID) [PMID 33961781]; NAAA (BioGRID) [PMID 26186194]; OGFOD3 (BioGRID) [PMID 26186194]; OGG1 (BioGRID) [PMID 33961781].
NHLRC3 interacts with SCGB1D1 (IntAct/BioGRID) [PMID 28514442, 33961781]; SLC19A1 (BioGRID) [PMID 33961781]; TAFAZZIN (BioGRID) [PMID 26186194]; TMEM214 (BioGRID) [PMID 33961781]; TMEM231 (BioGRID) [PMID 26186194]; TNFSF9 (BioGRID) [PMID 33961781]; TTPAL (BioGRID) [PMID 33961781]; UGT8 (BioGRID) [PMID 33961781]; ULBP3 (BioGRID) [PMID 33961781].